# positive regulation of T cell mediated immune response to tumor cell (GO:0002842)

Organism: Rattus norvegicus
Source: miEAA, GO Annotations indirect mature

microRNAs (1):
rno-miR-1-3p
